# SUP-B8

Organism: Homo sapiens
Source: Harmonizome dataset COSMIC Cell Line Gene Mutation Profiles
Set type: cell line
Association: gene-cell line associations by mutation of gene in cell line
Measurement: gene mutation by data aggregation

cell line derived from haematopoietic_and_lymphoid_tissue (Catalogue of Somatic Mutations In Cancer)

Genes (240):
ACP4, ADAMTSL2, ADCY9, ADGRV1, AHNAK2, AK3, ANGEL2, ANKRD36C, ANXA5, AOC3, APC, APLF, APOA2, APOD, AQP1, ARHGAP5, ARMC5, ASNSD1, ATP5F1B, ATRNL1, AUTS2, B9D2, BCL9L, CAPN15, CASKIN1,
CDH23, CDH24, CEP135, CEP152, CHCHD3, CIMIP2B, CIRBP, CLDN2, CLIP1, CLRN2, CMTM8, COL22A1, CPA5, CREBBP, CRIPAK, CTCF, DDX41, DDX60, DGKH, DHX15, DMKN, DNAI2, DNAJB2, DNASE1, DNMT1,
DOCK10, DOCK8, DTNA, DTWD1, E2F4, ECE2, ECHDC3, ECM2, EGF, ELN, ELP2, ELP3, EP300, ERBB2, ERMN, EVA1A, EWSR1, EZH2, FAM135A, FAM221B, FAM86B2, FGD2, FHAD1, FIG4, FILIP1L,
FKBP11, FOXJ1, FOXN3, FRMPD3, GABBR2, GAL3ST1, GNA13, GPNMB, GPR158, GRAMD1A, GRID1, H2BC5, HEPH, HEXD, HHLA2, HLA-B, HLA-C, HNF4A, HOXC10, HRNR, HTR3A, HYDIN, ID3, IGHV1OR21-1, INPP5D,
IRX5, ITGA1, KCNA6, KCNU1, KMT2A, KRT40, KRTAP20-1, KRTAP4-6, LAPTM4B, LDHAL6B, LHX6, LMBRD2, LTBR, LY96, MAGEA8, MAP3K11, MEGF10, MICAL3, MLXIP, MMAB, MTPAP, MUC4, MYC, MYH2, MYO10,
MYOC, NBPF10, NEB, NECTIN4, NF2, NKRF, NLRP8, NOC2L, NOM1, NOP53, OGFRL1, OR52W1, OR5B3, OR6T1, OTOP1, PABPC1, PACS2, PADI2, PAPOLA, PCDHAC2, PCK2, PCSK6, PDLIM5, PER3, PHETA2,
PHF2, PHRF1, PKD1L2, PKD1L3, PLA2G2F, PLCH2, PLEKHH3, PRAMEF10, PRAMEF11, PTDSS1, PTER, QPCT, QRFPR, RABGGTA, RECQL4, REM1, RFX4, RGS3, RNF208, SAFB2, SCN10A, SCP2, SEC13, SEC23B, SEPTIN11,
SERINC3, SLA2, SLC1A1, SLC26A1, SLC28A2, SLC35B2, SLC38A10, SMARCA4, SMUG1, SNAP23, SNCA, SNTG2, SPATC1, SSH3, ST6GALNAC1, STING1, SUGP1, SULF1, SUV39H1, TAF1L, TAF5L, TANC1, TC2N, TDRD9, TECTA,
TEP1, TEX15, TFCP2, THADA, THBS4, TMC1, TMPO, TNN, TP53, TPR, TRAK1, TRMT61B, TSC22D1, TTC13, TTN, TULP4, UBAP2L, UBN1, UBQLN2, UGT3A1, UNC80, UPB1, UPP1, VAV2, VPREB1,
WAC, WDR4, WDR87, WTAP, XPNPEP3, ZBTB39, ZFHX3, ZNF217, ZNF280D, ZNF281, ZNF354A, ZNF391, ZNF625, ZNF692, ZNF98
